# 5'-3' RNA polymerase activity

Organism: Homo sapiens
Source: miEAA, miRPathDB GO Molecular function mature

microRNAs (3):
- hsa-let-7b-5p
- hsa-miR-1915-5p
- hsa-miR-93-5p
